# itga11

Organism: Homo sapiens
Source: Harmonizome dataset GeneRIF Biological Term Annotations
Set type: biological term
Association: gene-biological term associations from literature-supported statements describing functions of genes
Measurement: association by literature curation

integrin, alpha 11. This gene encodes an alpha integrin. Integrins are heterodimeric integral membrane proteins composed of an alpha chain and a beta chain. This protein contains an I domain, is expressed in muscle tissue, dimerizes with beta 1 integrin in vitro, and appears to bind collagen in this form. Therefore, the protein may be involved in attaching muscle tissue to the extracellular matrix. Alternative transcriptional splice variants have been found for this gene, but their biological validity is not determined. [provided by RefSeq, Jul 2008] (NCBI Entrez Gene Database, 22801)

Genes (2):
- IFNA2 (interferon alpha 2)
- IFNB1 (interferon beta 1)
